Transcription factor: IKZF1 (IKAROS family zinc finger 1)
Species: Homo sapiens
Database: ChEA3, Enrichr query co-occurrence library
Content: the 300 genes that most often appear with the factor in gene lists submitted for enrichment analysis

Co-occurring genes (298):
PTPRC, IRF8, ITGB2, CD53, LAPTM5, ITGAL, TOX4, FYB1, INPP5D, PRKCB, DOCK2, RAC2, PLEK, LCP2, CD48, CORO1A, CXCR4, CTSS, SEPSECS, ETS1, HCLS1, NCKAP1L, MYO1F, SELPLG, ARHGAP30,
SPI1, HCK, CYBB, ITGA4, ARHGDIB, IL10RA, CD37, SASH3, FLI1, ITGAM, CD84, CD74, STAT1, FERMT3, RUNX1, IL7R, APBB1IP, PTPN6, SAMSN1, CXCL10, CD44, CD52, ARHGAP45, TYROBP, IRF1,
SYK, NCF4, SELL, TNFRSF1B, PIK3CG, FCER1G, FOS, CYTH4, MPEG1, ALOX5AP, VAV1, LYN, CD86, NCOA3, CSF1R, IKZF3, BIN2, BTK, LAIR1, CSF2RB, ICAM1, MYO1G, DOCK8, LY86, CYTIP,
AURKB, HOOK3, GPR183, ARHGAP15, ARHGAP25, LSP1, RCSD1, DOCK10, PTPN22, TNFAIP3, ARHGAP9, IL2RG, FCGR2B, PIK3AP1, SRGN, CTSC, RGS1, PARVG, TRAF3, AIF1, RUNX3, MEF2C, KLHL7, NCF1, C1QB,
C3AR1, PSMB8, CSF3R, CCL2, FCGR3A, WDFY4, SLAMF7, NCF2, CELF2, GPR65, FGL2, PIK3R5, DEAF1, LY9, EGR1, RHOH, IRF4, CD69, PSMB9, WIPF1, TAGAP, CCL5, CLEC7A, IRF5, ZEB2,
C1QA, STAT3, DDR2, PLCG2, EGR2, SLC15A3, PRDM1, TRAF3IP3, PIK3CD, IGSF6, WAS, CD14, CCR5, RASAL3, FGR, BCL11A, CD180, LPXN, ITGAX, RASSF2, B2M, PLPPR3, LGALS13, CD83, RIPOR2,
HOOK2, CCR1, MYC, LCK, ST8SIA4, RASGRP1, LEF1, C1QC, RGS18, TBXAS1, BIRC3, SLC11A1, VIM, TLR2, LILRB4, MSN, EFNA2, STK17B, AKNA, IRAG2, GMFG, C3, MSR1, CD38, TLR7,
PTGER4, SEC14L2, PTP4A3, LILRB1, LMO2, HECA, STAT4, IL1B, CCR2, CD300A, AOAH, SP100, MYB, CCND2, PXDN, TGFBR2, CCR7, ADCY7, IL21R, SP110, SAMHD1, SLC7A8, THEMIS2, GBP2, CD2,
LGALS9, CEBPB, CASP1, UCP2, TENT5C, IL16, PKN1, EVI2B, CIITA, PTAFR, CYBA, BHLHE40, GBP5, HAVCR2, CELSR1, MS4A4A, SOCS3, MBNL1, PTPN7, FXYD5, TGFBI, LTB, CX3CR1, CD4, GIMAP4,
IL6ST, BACH2, FGD2, MRTFA, STK10, MAP3K8, POU2F2, KIF21B, RGS10, BTG2, EPSTI1, ITK, NRROS, RASSF5, NFKB1, NFAM1, SAMD9L, ELMO1, MAFB, KLF6, VCAM1, S100A9, DLEC1, PLXNC1, TLR1,
PLCB2, CARD11, FYN, LRIG1, COTL1, PARP14, JUN, EVI2A, TCF7L2, PREX1, BCL2, TGFB1, CDKN1A, PTK2B, MMP9, PRKCH, GPSM3, S100A8, CD3D, EVL, IFIT3, ATF3, IRF7, NOTCH1, BLNK,
NFATC1, CST7, ANXA1, LST1, FMNL1, LYL1, GATA3, CD3E, RNASE6, ID2, PLD4, CD68, CEBPA, ZFP36L2, JUNB, IFIH1, CXXC1, ARPC1B, JAK3, GAS7, VCAN, ALOX5, SMIM29
